Structure: optic lobe neuroepithelial cell
Species: Drosophila melanogaster
Database: Alliance of Genome Resources curated wild-type expression
Description: Symmetrically-dividing stem cell with epithelial properties and a columnar morphology that is a precursor to an optic neuroblast (Egger et al., 2007). These cells increase in number by symmetric divisions during embryonic and larval development (Egger et al., 2007). A small number differentiate into optic neuroblasts during the embryonic stage, while the remainder enter G0 quiescence prior to larval hatching (Hakes et al., 2018). Divisions resume in the first instar (Hakes et al., 2018), followed by differentiation to neuroblasts mainly during the third instar stage (Yasugi et al., 2008).
Identifier: FBbt:00111738
Synonyms: optic lobe NE cell
Parent terms: is a somatic stem cell; is a anterior ectoderm derivative; part of embryonic/larval optic lobe

Genes expressed here (23):
- l(1)sc (lethal of scute): (third instar larval stage, immunohistochemistry) PMID:18339672; (third instar larval stage, immunohistochemistry) PMID:20724446
- RPA3 (Replication protein A3): (third instar larval stage, RNA in situ) PMID:24077308
- aop (anterior open): (third instar larval stage, immunohistochemistry) PMID:20724446
- E(spl)m5-HLH (Enhancer of split m5, helix-loop-helix): (third instar larval stage, RNA in situ) PMID:20685734
- Treh (Trehalase): (third instar larval stage, RNA in situ) PMID:24077308
- CG14434 (uncharacterized protein): (third instar larval stage, RNA in situ) PMID:24077308
- dpp (decapentaplegic): (third instar larval stage, in situ reporter) PMID:23792147
- Gat (GABA transporter): (third instar larval stage, RNA in situ) PMID:24077308
- Dll (Distal-less): (larval stage, immunohistochemistry) PMID:26472170
- zld (zelda): (third instar larval stage, RNA in situ) PMID:24077308
- shg (shotgun): (third instar larval stage, immunohistochemistry) PMID:23792147
- Ctps (CTP synthase): (larval stage, immunohistochemistry) PMID:26059773
- Tom (Twin of m4): (third instar larval stage, RNA in situ) PMID:23792147; (third instar larval stage, RNA in situ) PMID:20685734
- dpn (deadpan): (third instar larval stage, immunohistochemistry) PMID:20724446
- lncRNA:CR42862 (long non-coding RNA:CR42862): (third instar larval stage, RNA in situ) PMID:24077308
- Patj (patj): (third instar larval stage, immunohistochemistry) PMID:20724446
- RfC4 (Replication factor C subunit 4): (third instar larval stage, RNA in situ) PMID:24077308
- E(Pc) (Enhancer of Polycomb): (third instar larval stage, RNA in situ) PMID:24077308
- CycE (Cyclin E): (third instar larval stage, immunohistochemistry) PMID:23792147
- pnt (pointed): (third instar larval stage, immunohistochemistry) PMID:20724446
- H (Hairless): (third instar larval stage, RNA in situ) PMID:24077308
- Chrac-16 (Chromatin accessibility complex 16kD protein): (third instar larval stage, RNA in situ) PMID:24077308
- Nop56 (Nop56): (third instar larval stage, immunohistochemistry) PMID:24077308; (third instar larval stage, RNA in situ) PMID:24077308
